Organism: Homo sapiens
Source: Orphanet rare diseases and associated genes

Associated genes (1):
- TCTN3 (tectonic family member 3): disease-causing germline mutation(s), PMID:22883145

Disease: Orofaciodigital syndrome type 4
A rare developmental disorder of the ciliopathy group characterized by postaxial polydactyly, mesomelic shortening of the legs (tibial hypoplasia), nonspecific orofacial features, and variable involvement of viscera (kidneys, liver) and the central nervous system.
Identifier: ORPHA:2753
Parent terms: is a Ciliopathies with major skeletal involvement; is a Orofaciodigital syndrome; is a Multiple congenital anomalies/dysmorphic syndrome-intellectual disability; is a Rare syndromic genetic deafness; is a Genetic multiple congenital anomalies/dysmorphic syndrome-intellectual disability; is a Thoracic malformation
